# mitochondrial tRNA pseudouridine(27/28) synthase activity

Organism: Drosophila melanogaster
Source: Gene Ontology annotations
Aspect: molecular function
Evidence codes: ISS sequence or structural similarity

Catalysis of the reaction: uridine(27/28) in mitochondrial tRNA = pseudouridine(27/28) in mitochondrial tRNA.

Genes annotated directly (1):
- Pus1 (Pseudouridine synthase 1): enables, ISS

Identifier: GO:0160153
Parent terms: is a tRNA pseudouridine synthase activity
